Organism: Mus musculus
Source: miEAA, miRWalk GO mature

microRNAs (1):
mmu-miR-9-5p

microRNA set: GO0042788 polysomal ribosome
